Organism: Homo sapiens
Source: KEA3, GTEx.coexp library
Content: genes co-expressed with the kinase across GTEx samples

Co-expressed genes (300):
AAK1, ABCG4, ACAP3, ACTL6B, ADAM11, ADAM22, ADCY1, ADD2, AGAP2, AKAIN1, ALKBH4, AMER3, AMPH, ANKLE1, AP3B2, APBA2, ARK2C, ASPHD2, ATP2B2, ATP2B3, ATP6V0C, ATP6V1G2, B3GNT4, B4GALNT1, BASP1,
BEGAIN, BEND6, BID, BRICD5, BSN, C20orf204, C2CD2L, CA10, CACNA1A, CACNA1B, CACNA1F, CACNA1I, CACNB4, CACNG2, CADM3, CALHM1, CALN1, CAMK1D, CAMK2B, CAMK4, CAMKK1, CAMKK2, CAMTA2, CARMIL2, CARMIL3,
CBFA2T3, CCDC177, CCDC88B, CCSAP, CDH10, CDH18, CDH22, CDK5R1, CEND1, CERKL, CERS5, CHD7, CKMT1B, CLSTN1, CLSTN3, CLVS1, CLVS2, CNKSR2, CPLX2, CPNE9, CRTC1, CYFIP2, DEF8, DENND6B, DGCR5,
DGKQ, DIRAS2, DISP2, DLGAP1, DNAJC5, DNM1, ELAVL3, ENO2, EOMES, EPB41, EPHB1, EVL, FAM131B, FAM13A-AS1, FAM234B, FBXO41, FBXO44, FCHO1, FGF17, FLT3, FSD1, GABRA1, GABRB2, GABRD, GALNT9,
GAS7, GIT2, GOLGA7B, GPR137C, GPR158, GPR162, GPRIN1, GRIA4, GRIK2, GRIN2C, GRIPAP1, GRK2, GRM1, GRM4, HLA-DPB2, HPCAL1, HTR5A, HTR5A-AS1, HYCC2, IGLON5, IGSF21, IL16, INPP4A, IPCEF1, IQSEC3,
KCNA1, KCNA2, KCNAB2, KCNAB3, KCNC1, KCND1, KCND2, KCNJ9, KCNK9, KCNQ2, KCNT1, KIAA0319, KIAA0513, KIFC2, KRTAP5-AS1, LHFPL4, LIN7A, LINC00173, LINC01619, LRFN1, LRRC4, LYSMD2, LZTS3, MADD, MAP4K2,
MAPK8IP2, MAPK8IP3, MAST1, MEGF11, MGAT3, MICAL2, MIR124-1HG, MIR600HG, MMP24, MYO5A, MYT1, NDRG3, NDST3, NEUROD2, NMNAT2, NOS1AP, NPTX1, NRXN2, OPCML, OPRL1, OR1F1, ORAI2, OTUB1, PAFAH1B3, PAK1,
PAK5, PANX2, PAX6, PCLO, PCNX2, PCYOX1L, PDZD4, PDZD7, PHTF1, PHYHIP, PISD, POU2F2, PPFIA4, PPP1R9B, PPP2R5B, PRKCZ, PRKCZ-AS1, PRRT1, PRRT2, PRRT3, PSD3, PTPN4, PTPRR, RAB15, RAB37,
RAB39B, RAPGEF6, RASGEF1A, RASGRF1, RASGRP1, RBFOX3, RELL2, RHBDL1, RHEBL1, RIMS1, RIT2, RNF112, RNF175, RPH3A, RPS6KA4, RTN1, RTN4R, RUBCN, RUNDC3A, SAMD10, SAMD14, SBK1, SCAMP5, SCN2A, SCN2B,
SCRT2, SFI1, SH3GL2, SHF, SHISA8, SIDT1, SIRPA, SLC12A5, SLC17A7, SLC25A40, SLC2A6, SLC35F3, SLC68A1, SLC6A7, SLC8A2, SLF1, SNAP25, SNAP91, SNCB, SORL1, SPOCK2, SPTBN4, SRGAP3, SRRM3, SRRM4,
SSTR2, STRC, STX1B, STXBP1, STXBP5L, SV2B, SYNGR1, SYT3, SYT4, TAOK3, TBC1D31, TFAP2E, TIAM1, TMEM121B, TMEM132E, TMEM145, TMEM151B, TMEM169, TMEM178A, TMEM229B, TMEM266, TNFRSF25, TRAPPC2, TRIM11, TRIM46,
TRIM67, TRIM9, TRPM2, TSPAN5, TSPOAP1-AS1, TTYH3, TUBB4A, UBASH3B, UNC119, UNC5A, UNC80, USP3, VHL, VPS33B, VPS53, WDR83, XKR7, YPEL3, YPEL4, ZBTB18, ZFYVE28, ZIC5, ZNF296, ZNF382, ZNF804A

Kinase: PTK2B (protein tyrosine kinase 2 beta)
